U6 snRNA (guanine-N(2))-methyltransferase activity
Homo sapiens, Gene Ontology annotations

Catalysis of the reaction: guanosine in U6 snRNA + S-adenosyl-L-methionine = H+ + N(2)-methylguanosine in U6 snRNA + S-adenosyl-L-homocysteine.

Identifier: GO:0160230
Parent terms: is a snRNA methyltransferase activity
Aspect: molecular function
Evidence codes: IDA direct assay

Genes annotated directly (1):
- THUMPD2 (THUMP domain 2 tRNA and snRNA guanosine methyltransferase): enables, IDA PMID:37283053
